endothelial cell of artery, lung
Homo sapiens, Human Reference Atlas ASCT+B tables

Located in: respiratory system arterial endothelium
Organ: lung

Gene markers (9):
CLEC14A, CLDN5, SOX17, DKK2, GJA5, EFNB2, HEY1, ECSCR, NOTCH4
